Jensen DISEASES
Organism: Homo sapiens
Source: Enrichr
Each entry lists genes associated with a disease.

## Placenta praevia
Genes: NDUFA12, SCARA5, DACT3, OXT, SERPINH1, EPHA1, APEH

## Pleuropulmonary blastoma
Genes: HSA-MIR-138-1-3P, HSA-MIR-125B-2-3P, HSA-MIR-532-3P, HSA-MIR-125B-1-3P, HSA-MIR-380-5P, HSA-MIR-708-3P, HSA-LET-7A-3P, HSA-LET-7B-3P

## Poland syndrome
Genes: PLAAT2, PLAAT4, TAF8, PLAAT5, LRP4, REV3L

## Pollen allergy
Genes: CD164, OSTC, STX8, FUZ, COXFA4L3

## Popliteal pterygium syndrome
Genes: RIPK4, SATB2, IRF6, SFN, GRHL3

## Porencephaly
Genes: SOX3, COL4A1, ALPP, COL4A2, AKT3, OFD1, ETV2

## Porphyria
Genes: FECH, ALAD, ALAS2, HMBS, UROD, UROS, HFE, CPOX

## Portal vein thrombosis
Genes: ADAM17, SERPINC1, MTHFR, AFP, F2, F5, DPM1, JAK2

## Posterior amorphous corneal dystrophy
Genes: ACER3, ACER2, IFITM2, LUM, ACER1, EPYC, COG6, KERA

## Postpartum depression
Genes: OXTR, EBF1, PLP1, OXT, LIN52, SPTB, TTC9B, GABRD

## Premature ejaculation
Genes: HTR7, SNRPD3, IGDCC4, HTR2C, PDE5A, HTR1A, SLC6A4, IFT38

## Premature menopause
Genes: SGO2, SYCE1, BRCA1, BRCA2, GNRH1, ARFGAP3

## Primary open angle glaucoma
Genes: DTWD2, CRYBB1, ODR4, ASB7, FNDC3B, ZP4, C12orf56

## Primary pigmented nodular adrenocortical disease
Genes: POMC, HSD3B1, PRKAR1A, PRKAR2B, GNAS, ACBD3, PDE11A, PDE8B

## Primary polycythemia
Genes: EGLN1, EPAS1, VHL, EPOR

## Prion disease
Genes: SEMA3A, TBATA, ZBTB38, POP1, SORCS1, RCHY1, MFHAS1, ATRIP

## Proctitis
Genes: PLEK2, CAMKV, CNOT11, DDX50, CTXN1

## Progressive muscular atrophy
Genes: KIFC3, DCTN3, KIF5C, CHMP2B, TARDBP

## Prostatic adenoma
Genes: TRU-TCA1, LY6G6D, KLK3, SLC25A6, NOMO3

## Prostatic hypertrophy
Genes: AR, TULP4, TUBD1, PDE5A, KLK3, C1orf87, HIGD1A, SHBG

## Proteus syndrome
Genes: PIK3CA, AKT3, PTEN, IGF2, AGGF1

## Proximal symphalangism
Genes: YIPF2, FGF9, GDF5, ROR2, BMPR1B

## Pseudobulbar palsy
Genes: ARFGEF2, NOTCH4, EMX2, SRPX2, KIFBP, SIX3

## Pseudohermaphroditism
Genes: AR, AMHR2, HSD17B3, AMH, CYP19A1

## Pseudomyxoma peritonei
Genes: TMIGD1, ZBTB38, EPHX4, MS4A12, SLC16A4

## Psoriatic arthritis
Genes: IL23R, TRAF3IP2, IL13, IL12B, HLA-B, CARD14, HLA-DRB1

## Pulmonary edema
Genes: OR10Z1, CDH5, DLEU1, CLDN18, CSAD, AQP1, MYLK

## Pulmonary emphysema
Genes: KL, ORC6, ATP6V1D, CELA2B, EFEMP2, ORC4, LTBP4

## Pulmonary valve insufficiency
Genes: LEFTY2, CPB1, SLC35G5, SLC6A11, SLC6A1, NKX2-6

## Pulpitis
Genes: ECSIT, SHPK, TRPV1, MEG8, SLC75A1

## Purpura fulminans
Genes: PROC, THBD, C1QTNF3, PROCR, PROS1, EXOC1

## Pyuria
Genes: CRP, BCKDHA, PLEK2, ALB, LCN2

## Rapadilino syndrome
Genes: WRN, KAT6B, RECQL, UBR2, UBR1

## Rapp-Hodgkin syndrome
Genes: DLX5, PSPC1, SATB2, TBX22, TP63

## Reactive arthritis
Genes: CRP, CD79A, UBE2D1, CREG1, TNF, CD40LG

## Recurrent corneal erosion
Genes: TENT5D, PITPNM1, TGFBI, KRT12, PTK6, DNAJC9

## Reducing body myopathy
Genes: LIM2, SLC9A6, SLC9A7, ESCO2, MAP7D3, SIVA1

## Reflex sympathetic dystrophy
Genes: ADAM2, PRSS50, PARPBP, TOR1B, LAPTM4A, SYCP3, PLCD1

## Renal clear cell carcinoma
Genes: RWDD3, RHEBL1, P4HA3, HSA-MIR-501-5P, RP11-279F6, ZNF354A, PCAT29, AC009014

## Renal osteodystrophy
Genes: PTH, CALCA, XPO4, SOST, KNTC1, FGF23

